# tubulin-glutamic acid ligase activity

Organism: Homo sapiens
Source: Harmonizome dataset GO Molecular Function Annotations 2025
Set type: molecular function
Association: gene-molecular function associations from curated gene annotations
Measurement: association by literature curation

Catalysis of the posttranslational transfer of one or more glutamate residues to the gamma-carboxyl group(s) of one or more specific glutamate residues on a tubulin molecule. (Gene Ontology, GO_0070740)

Genes (10):
TTLL11 TTLL10 TTLL2 TPGS1 TTLL4 TTLL7 TTLL6 TTLL9 TTLL1 TTLL13

Link: http://amigo.geneontology.org/amigo/term/GO:0070740
